# Takayasu arteritis

Organism: Homo sapiens
Source: Enrichr library Rare Diseases AutoRIF Gene Lists
Set type: genes associated with a disease
Resource: https://amp.pharm.mssm.edu/geneshot/

Genes (256):
IL23R, HLA-E, TNFAIP3, ACE, AK2, MIP, CTSG, CAST, ARC, CCR3, HLA-B, ACTA2, MEFV, ATM, PON1, IL12RB2, MTOR, DAO, LILRB3, NONO, PGF, AK1, TNF, NLRP3, CD36,
INHA, CFP, TNFRSF11A, KLHL27, HLA-DRA, MUC1, KY, NMS, PAH, C4A, STAT3, APOA1, CD86, SMS, NRBP1, CXCR1, TLR1, CD4, NAGS, IL17C, IL12B, CD80, MYD88, TAT, CCR1,
UST, IL17A, LPL, GAA, HLA-DRB4, PTPN22, FCGR3A, FCRL1, PTK2B, PTX3, RPS9, POR, CCL5, C7, PVR, SHD, DR1, TNFSF9, IL21, CD68, TXNIP, RHO, MARCO, REN, VIP,
NF1, HNRNPA2B1, TLR6, BCR, IL38, POLE, ANXA2, PDCD1, CXCL13, IL25, SSB, SRI, RPS3A, MRAS, KIN, CIC, CD70, CX3CL1, MAL, MMP9, SERPINA1, TNFSF11, HLA-DRB5, IDE, CCL20,
MAF, CAD, GCA, RPL9, COIL, ERAP1, MMP2, MXD1, ADA2, LILRA3, TNFSF8, NOD2, AMELY, C4BPA, MIF, MYC, CX3CR1, POMC, BAX, TNFRSF4, EGFR, TNN, C3, CD40, ASL,
ABO, CD34, MICA, MVP, HAL, GAL, CCR6, HLA-DPA1, CD19, S100A12, CCS, TIMP1, MPO, VEGFA, IL4, IL32, FRK, GAPDH, IL2, SARAF, BLK, GDA, CALCA, TLR9, PREP,
C6, TLE5, FCGR2B, IL10, ICAM1, HLA-DRB1, HLA-DQB1, TNFSF4, HLA-A, FAS, TST, PKD2, IL18, PPM1G, IL12A, FCGR2A, YWHAB, ACR, IL6R, RAG1, MOS, BAK1, STAT4, C2, FASLG,
MLX, SGTB, PF4, IL1RN, BAD, GIMAP4, CRP, TNFSF13B, HLA-C, RIPPLY2, AMN, TG, KDM4C, HLA-DPB1, TLR2, JAK2, CD27, EEFSEC, CGA, CCL2, ERG, TLR4, PIP, NFKBIL1, CTDP1,
LIPA, TLR5, SEMA6A, KLRK1, TTPA, MMP1, KARS1, SERPINE1, PSMG1, KLRC4, MTHFR, AGA, CD28, HLA-DQA1, HLA-DOA, SRC, TLR7, AUH, MARS1, MICB, IL17F, KIT, TNFRSF11B, KIR2DL2, FRY,
PTS, LCT, MAK, RPL31, CXCL8, VIT, MMP3, C4B, IL9, GAN, ADAR, IL12RB1, AK3, VWF, AMH, MSN, PCSK5, APOB, INA, IL6, PALM, TF, TLR8, GPI, TLR3,
HP, SLA, BOLL, CHIA, HMGB1, ADA
